# regulation of postsynapse assembly

Organism: Homo sapiens
Source: SynGO

Annotated genes (7):
- NUMB (NUMB endocytic adaptor protein): PMID 16394100 (intacttissue, cultneuron, cellfree, confocal, ip, overexpression, antibody)
- VPS35 (VPS35 retromer complex component): PMID 26521016 (intacttissue, cultneuron, em, confocal, knockout, overexpression, antibody)
- LZTS3 (leucine zipper tumor suppressor family member 3): PMID 27252646 (cultneuron, confocal, rnai, overexpression)
- NUMBL (NUMB like endocytic adaptor protein): PMID 16394100 (intacttissue, cultneuron, cellfree, confocal, ip, overexpression, antibody)
- PSD (pleckstrin and Sec7 domain containing): PMID 16672654 (cultneuron, confocal, rnai, overexpression)
- LZTS1 (leucine zipper tumor suppressor 1): PMID 26490870 (cultneuron, confocal, patchclamp, knockout, rnai, overexpression)
- ARHGEF15 (Rho guanine nucleotide exchange factor 15): PMID 28185854 (intacttissue, 2photon, knockout, rnai)

GO term: GO:0150052
